GO0019894 kinesin binding
Mus musculus, miEAA, miRWalk GO mature

microRNAs (16):
mmu-miR-362-5p, mmu-miR-7b-5p, mmu-miR-124-3p, mmu-miR-223-3p, mmu-miR-24-3p, mmu-miR-181a-5p, mmu-miR-541-5p, mmu-miR-297a-5p, mmu-miR-149-5p, mmu-miR-425-5p, mmu-miR-34a-5p, mmu-miR-340-5p, mmu-miR-34b-5p, mmu-miR-17-5p, mmu-miR-30e-5p, mmu-miR-758-3p
